Panax ginseng: curated Gene Ontology annotations
Source: UniProt-GOA
Evidence codes: EXP inferred from experiment; IDA direct assay; IEP expression pattern; IMP mutant phenotype; ISS sequence or structural similarity; ND no data

(2E,6E)-farnesyl diphosphate synthase activity (molecular function, GO:0004337)
- FPS (Farnesyl pyrophosphate synthase): enables, ISS

UDP-glycosyltransferase activity (molecular function, GO:0008194)
- UGT74AE2 (UDP-glucosyltransferase 74AE2): enables, IDA PMID:25320211
- UGT29 (UDP-glucosyltransferase 29): enables, IDA PMID:25320211; enables, IDA PMID:25769286
- UGT45 (UDP-glucosyltransferase 45): enables, IDA PMID:25769286

beta-amyrin 28-monooxygenase activity (molecular function, GO:0102373)
- CYP716A52v2 (Beta-amyrin 28-monooxygenase): enables, EXP PMID:24092881

beta-amyrin synthase activity (molecular function, GO:0042300)
- OSCPNY2 (Beta-amyrin synthase 2): enables, ISS
- OSCPNY1 (Beta-amyrin synthase 1): enables, EXP PMID:9746369

cycloartenol synthase activity (molecular function, GO:0016871)
- OSCPNX1 (Cycloartenol Synthase): enables, IDA PMID:9746369

dammarenediol 12-hydroxylase activity (molecular function, GO:0102556)
- CYP716A47 (Dammarenediol 12-hydroxylase): enables, EXP PMID:22039120

dimethylallyltranstransferase activity (molecular function, GO:0004161)
- FPS: enables, ISS

diphosphomevalonate decarboxylase activity (molecular function, GO:0004163)
- MVD1 (Diphosphomevalonate decarboxylase 1): enables, ISS
- MVD2 (Diphosphomevalonate decarboxylase 2): enables, ISS

molecular_function (molecular function, GO:0003674)
- P83618 (Ribonuclease-like storage protein): enables, ND

oxidoreductase activity, acting on paired donors, with incorporation or reduction of molecular oxygen, NAD(P)H as one donor, and incorporation of one atom of oxygen (molecular function, GO:0016709)
- CYP716A52v2: enables, IDA PMID:24092881

protopanaxadiol 6-hydroxylase activity (molecular function, GO:0102557)
- CYP716A53v2 (Protopanaxadiol 6-hydroxylase): enables, EXP PMID:22875608

squalene monooxygenase activity (molecular function, GO:0004506)
- SQE1 (Squalene monooxygenase SE1): enables, ISS
- SQE2 (Squalene monooxygenase SE2): enables, ISS

squalene synthase [NAD(P)H] activity (molecular function, GO:0051996)
- SS1 (Squalene synthase 1): enables, ISS
- SS8 (Squalene synthase 8): enables, ISS
- SS12 (Squalene synthase 12): enables, ISS
- SS3 (Squalene synthase 3): enables, ISS
- SS10 (Squalene synthase 10): enables, ISS
- SS13 (Squalene synthase 13): enables, ISS
- SS2 (Squalene synthase 2): enables, ISS
- SS11 (Squalene synthase 11): enables, ISS

cellular_component (cellular component, GO:0005575)
- P83618: is active in, ND

cytoplasm (cellular component, GO:0005737)
- FPS: located in, ISS

endoplasmic reticulum (cellular component, GO:0005783)
- SS8: located in, ISS

endoplasmic reticulum membrane (cellular component, GO:0005789)
- SS1: located in, ISS
- DDS (Dammarenediol II synthase): located in, ISS
- SS12: located in, ISS
- SS3: located in, ISS
- HMGR2 (3-hydroxy-3-methylglutaryl coenzyme A reductase 2-A): located in, ISS
- OSCPNY2: located in, ISS
- SQE1: located in, ISS
- SS10: located in, ISS
- SS13: located in, ISS
- HMGR1 (3-hydroxy-3-methylglutaryl coenzyme A reductase 1): located in, EXP PMID:24569845
- OSCPNY1: located in, ISS
- SS2: located in, ISS
- SS11: located in, ISS

peroxisomal membrane (cellular component, GO:0005778)
- HMGR2: located in, ISS
- HMGR1: located in, EXP PMID:24569845

peroxisome (cellular component, GO:0005777)
- MVD1: located in, ISS
- MVD2: located in, ISS

biological_process (biological process, GO:0008150)
- P83618: involved in, ND

defense response to Gram-negative bacterium (biological process, GO:0050829)
- E9M219 (Bet v I/Major latex protein domain-containing protein): involved in, IMP PMID:22750300

defense response to fungus (biological process, GO:0050832)
- E9M219: involved in, IMP PMID:22750300

pentacyclic triterpenoid biosynthetic process (biological process, GO:0019745)
- OSCPNX1: involved in, IDA PMID:9746369

pentacyclic triterpenoid metabolic process (biological process, GO:0019742)
- CYP716A52v2: involved in, IDA PMID:24092881

response to absence of light (biological process, GO:0009646)
- HMGR1: involved in, IEP PMID:24569845

response to ethylene (biological process, GO:0009723)
- SS1: involved in, IEP PMID:15821288
- SQE1: involved in, IEP PMID:15821288
- OSCPNY1: involved in, IEP PMID:15821288

response to hydrogen peroxide (biological process, GO:0042542)
- SS1: involved in, IEP PMID:15821288; involved in, IEP
- SQE1: involved in, IEP PMID:15821288; involved in, IEP
- OSCPNY1: involved in, IEP PMID:15821288

response to jasmonic acid (biological process, GO:0009753)
- SS1: involved in, IEP PMID:15356323; involved in, IEP PMID:25642758; involved in, IEP
- FPS: involved in, IEP
- SS8: involved in, IEP PMID:25642758
- SS12: involved in, IEP PMID:25642758
- SQE1: involved in, IEP PMID:15356323; involved in, IEP PMID:15538577; involved in, IEP PMID:19857882
- SS10: involved in, IEP PMID:25642758
- SS13: involved in, IEP PMID:25642758
- HMGR2: involved in, IEP PMID:24569845
- HMGR1: involved in, IEP PMID:24569845
- OSCPNY1: involved in, IEP PMID:15356323; involved in, IEP PMID:15538577
- SQE2: involved in, IEP PMID:19857882
- SS11: involved in, IEP PMID:25642758

response to metal ion (biological process, GO:0010038)
- DDS: involved in, IEP PMID:23232757
- SQE1: involved in, IEP PMID:23232757
- OSCPNY1: involved in, IEP PMID:23232757

response to molecule of fungal origin (biological process, GO:0002238)
- SS1: involved in, IEP PMID:15821288; involved in, IEP PMID:15493471; involved in, IEP PMID:27746309
- FPS: involved in, IEP PMID:27746309
- UGT74AE2: involved in, IEP PMID:27746309
- SS8: involved in, IEP PMID:27746309
- CYP716A47: involved in, IEP PMID:27746309
- DDS: involved in, IEP PMID:27746309
- SS12: involved in, IEP PMID:27746309
- SQE1: involved in, IEP PMID:15821288; involved in, IEP PMID:15493471; involved in, IEP PMID:27746309
- SS13: involved in, IEP PMID:27746309
- UGT29: involved in, IEP PMID:27746309
- OSCPNY1: involved in, IEP PMID:15821288
- CYP716A53v2: involved in, IEP PMID:27746309
- UGT100 (UDP-glycosyltransferase 100): involved in, IEP PMID:27746309

response to nitric oxide (biological process, GO:0071731)
- SS1: involved in, IEP PMID:15821288
- SQE1: involved in, IEP PMID:15821288
- OSCPNY1: involved in, IEP PMID:15821288

response to salicylic acid (biological process, GO:0009751)
- SS1: involved in, IEP
- FPS: involved in, IEP
- SQE1: involved in, IEP

response to vanadate(3-) (biological process, GO:1902438)
- SS1: involved in, IEP
- DDS: involved in, IEP
- SQE1: involved in, IEP

response to yeast (biological process, GO:0001878)
- FPS: involved in, IEP

saponin biosynthetic process (biological process, GO:0016135)
- SS1: involved in, IDA PMID:15356323
- FPS: involved in, IDA PMID:24933610
- UGT74AE2: involved in, IDA PMID:25320211
- DDS: involved in, IDA PMID:23484102
- HMGR2: involved in, IMP PMID:24569845
- HMGR1: involved in, IMP PMID:24569845
- UGT29: involved in, IDA PMID:25320211; involved in, IDA PMID:25769286
- UGT45: involved in, IDA PMID:25769286
- MVD2: involved in, IDA PMID:24933610

sterol biosynthetic process (biological process, GO:0016126)
- SQE1: involved in, IMP PMID:19857882
- SQE2: involved in, IMP PMID:19857882

terpene biosynthetic process (biological process, GO:0046246)
- UGT74AE2: involved in, IDA PMID:25320211
- SQE1: involved in, IMP PMID:19857882
- UGT29: involved in, IDA PMID:25320211; involved in, IDA PMID:25769286
- SQE2: involved in, IMP PMID:19857882
- UGT45: involved in, IDA PMID:25769286

triterpenoid biosynthetic process (biological process, GO:0016104)
- SS1: involved in, IDA PMID:15356323
- FPS: involved in, IDA PMID:24933610
- DDS: involved in, IDA PMID:23484102
- HMGR2: involved in, IMP PMID:24569845
- HMGR1: involved in, IMP PMID:24569845
- MVD2: involved in, IDA PMID:24933610
